Organism: Candida albicans SC5314
Source: Gene Ontology annotations
Aspect: molecular function
Further genes annotated only to more specific terms: 2002
Evidence codes: IBA biological aspect of ancestor; IEA electronic annotation

Genes annotated directly (1):
- CAALFM_C209070CA (uncharacterized protein): enables, IBA

Genes annotated directly: enables, IEA (87):
- AAT21 (aspartate transaminase)
- AAT22 (Aat22p)
- ADE13 (adenylosuccinase)
- ADE17 (bifunctional phosphoribosylaminoimidazolecarboxamide formyltransferase/IMP cyclohydrolase)
- AIP2 (D-lactate dehydrogenase)
- AMS1 (alpha-mannosidase)
- APN2 (DNA-(apurinic or apyrimidinic site) lyase)
- ARO1 (Aro1p)
- BAT21 (branched-chain-amino-acid transaminase)
- BAT22 (Bat22p)
- BET2 (Rab geranylgeranyltransferase)
- BNA32
- CAALFM_C100510WA (3-methyl-2-oxobutanoate hydroxymethyltransferase)
- CAALFM_C100520WA (phosphoglycerate mutase)
- CAALFM_C100630WA (uncharacterized protein)
- CAALFM_C102320CA (bifunctional fructose-2,6-bisphosphate 2-phosphatase/6-phosphofructo-2-kinase)
- CAALFM_C105610WA (glutamyl-tRNA(Gln) amidotransferase subunit)
- CAALFM_C108140WA (uncharacterized protein)
- CAALFM_C111080WA (6-phosphofructo-2-kinase)
- CAALFM_C113330CA (spermine synthase)
- CAALFM_C114310WA (deoxycytidine monophosphate deaminase)
- CAALFM_C114320CA (uncharacterized protein)
- CAALFM_C200690WA (uncharacterized protein)
- CAALFM_C201510CA (tRNA(adenine34) deaminase)
- CAALFM_C202700CA (aminodeoxychorismate lyase)
- CAALFM_C202820CA (putative hydrolase)
- CAALFM_C207250CA (uncharacterized protein)
- CAALFM_C207980WA (uncharacterized protein)
- CAALFM_C208420WA (DNA-3-methyladenine glycosylase II)
- CAALFM_C210060CA (putative pantetheine-phosphate adenylyltransferase)
- CAALFM_C307430WA (acid phosphatase)
- CAALFM_C307760CA (uncharacterized protein)
- CAALFM_C402190CA (uncharacterized protein)
- CAALFM_C404140WA (uncharacterized protein)
- CAALFM_C406860CA (cytidine deaminase)
- CAALFM_C407010CA (methylated-DNA--protein-cysteine methyltransferase)
- CAALFM_C501230CA (glucose-6-phosphate 1-epimerase)
- CAALFM_C504710WA (glutamyl-tRNA(Gln) amidotransferase subunit)
- CAALFM_C602580WA (RNA exonuclease)
- CAALFM_C603320WA (uncharacterized protein)
- CAALFM_C701570CA (uncharacterized protein)
- CAALFM_C703650WA (histidinol-phosphatase)
- CAALFM_CR00130CA (uncharacterized protein)
- CAALFM_CR04560CA (multifunctional nuclease)
- CAALFM_CR08550WA (fructose-2,6-bisphosphatase)
- CAALFM_CR10000CA (uncharacterized protein)
- CAB3
- DLD1 (Dld1p)
- DLD2 (D-lactate dehydrogenase)
- EHD3 (mitochondrial 37S ribosomal protein mS47)
- ELP3 (Elongator subunit)
- EXO1 (Rad2 family nuclease)
- FAD1 (FMN adenylyltransferase)
- FGR14 (Fgr14p)
- GCA2 (Gca2p)
- GLN1 (glutamate--ammonia ligase)
- GPM2 (Gpm2p)
- HAL3
- HNT1 (adenosine 5'-monophosphoramidase)
- HNT2 (bis(5'-adenosyl)-triphosphatase)
- HYU1 (5-oxoprolinase)
- ILV2
- ILV3 (dihydroxy-acid dehydratase)
- ISC1 (inositol phosphosphingolipid phospholipase)
- LAB5 (putative lipoate synthase)
- LEU4 (2-isopropylmalate synthase)
- LEU42 (Leu42p)
- MET10 (sulfite reductase subunit alpha)
- MET16 (phosphoadenylyl-sulfate reductase (thioredoxin))
- MEU1 (S-methyl-5-thioadenosine phosphorylase)
- MIS11 (trifunctional formate-tetrahydrofolate ligase/methenyltetrahydrofolate cyclohydrolase/methylenetetrahydrofolate dehydrogenase)
- MIS12 (Mis12p)
- MUQ1 (ethanolamine-phosphate cytidylyltransferase)
- NUP (Nupp)
- PAD1 (phenylacrylic acid decarboxylase)
- PAN6 (pantoate--beta-alanine ligase)
- PDB1 (pyruvate dehydrogenase (acetyl-transferring) subunit E1 beta)
- PDC11 (indolepyruvate decarboxylase 1)
- PDC12 (Pdc12p)
- PEL1 (CDP-diacylglycerol--glycerol-3-phosphate 3-phosphatidyltransferase)
- PFK26 (Pfk26p)
- PNP1 (purine-nucleoside phosphorylase)
- RAM1 (protein farnesyltransferase)
- RCL1 (rRNA-processing endoribonuclease)
- RIB2
- SPE3 (spermidine synthase)
- TPS3 (trehalose 6-phosphate synthase/phosphatase complex subunit)

GO term: catalytic activity
Catalysis of a biochemical reaction at physiological temperatures. In biologically catalyzed reactions, the reactants are known as substrates, and the catalysts are naturally occurring macromolecular substances known as enzymes. Enzymes possess specific binding sites for substrates, and are usually composed wholly or largely of protein, but RNA that has catalytic activity (ribozyme) is often also regarded as enzymatic.
Identifier: GO:0003824
Synonyms: enzyme activity
Parent terms: is a molecular_function
Child terms with annotated genes: cyclase activity (1); oxidoreductase activity (379); transferase activity (729); hydrolase activity (725); lyase activity (86); isomerase activity (120); ligase activity (104); demethylase activity (6); catalytic activity, acting on a protein (497); catalytic activity, acting on a nucleic acid (316); deacylase activity (32); non-ribosomal peptide synthetase activity (1)
